Organism: Homo sapiens
Source: Enrichr library Rummagene signatures
Set type: gene sets mined from supplementary tables of open-access papers
Resource: https://rummagene.com/

Labelled down (10):
- MYL4 (myosin light chain 4)
- SLC25A15 (solute carrier family 25 member 15)
- RTKN (rhotekin)
- TRAF5 (TNF receptor associated factor 5)
- TCN2 (transcobalamin 2)
- LAS1L (LAS1 like ribosome biogenesis factor)
- PKN3 (protein kinase N3)
- L1TD1 (LINE1 type transposase domain containing 1)
- PRC1 (protein regulator of cytokinesis 1)
- GCDH (glutaryl-CoA dehydrogenase)

Gene list: PMC3145766-pone.0022856.s007.xlsx-Down-reg-overrep-bp-BINGO-Unnamed 214
Study: PMC3145766
